smn2
Homo sapiens, Harmonizome dataset GeneRIF Biological Term Annotations

survival of motor neuron 2, centromeric. This gene is part of a 500 kb inverted duplication on chromosome 5q13. This duplicated region contains at least four genes and repetitive elements which make it prone to rearrangements and deletions. The repetitiveness and complexity of the sequence have also caused difficulty in determining the organization of this genomic region. The telomeric and centromeric copies of this gene are nearly identical and encode the same protein. While mutations in the telomeric copy are associated with spinal muscular atrophy, mutations in this gene, the centromeric copy, do not lead to disease. This gene may be a modifier of disease caused by mutation in the telomeric copy. The critical sequence difference between the two genes is a single nucleotide in exon 7, which is thought to be an exon splice enhancer. Note that the nine exons of both the telomeric and centromeric copies are designated historically as exon 1, 2a, 2b, and 3-8. It is thought that gene conversion events may involve the two genes, leading to varying copy numbers of each gene. The full length protein encoded by this gene localizes to both the cytoplasm and the nucleus. Within the nucleus, the protein localizes to subnuclear bodies called gems which are found near coiled bodies containing high concentrations of small ribonucleoproteins (snRNPs). This protein forms heteromeric complexes with proteins such as SIP1 and GEMIN4, and also interacts with several proteins known to be involved in the biogenesis of snRNPs, such as hnRNP U protein and the small nucleolar RNA binding protein. Four transcript variants encoding distinct isoforms have been described. [provided by RefSeq, Sep 2008] (NCBI Entrez Gene Database, 6607)

Set type: biological term
Association: gene-biological term associations from literature-supported statements describing functions of genes
Measurement: association by literature curation

Genes (12):
- HNRNPA1 (heterogeneous nuclear ribonucleoprotein A1)
- HNRNPC (heterogeneous nuclear ribonucleoprotein C)
- HNRNPU (heterogeneous nuclear ribonucleoprotein U)
- KHDRBS1 (KH RNA binding domain containing, signal transduction associated 1)
- NAIP (NLR family apoptosis inhibitory protein)
- SERF1A (small EDRK-rich factor 1A)
- SMN1 (survival of motor neuron 1, telomeric)
- SMN2 (survival of motor neuron 2, centromeric)
- STAT5A (signal transducer and activator of transcription 5A)
- SYNCRIP (synaptotagmin binding cytoplasmic RNA interacting protein)
- TIA1 (TIA1 cytotoxic granule associated RNA binding protein)
- TIAL1 (TIA1 cytotoxic granule associated RNA binding protein like 1)
